dysostosis
Xenopus tropicalis, Alliance of Genome Resources disease annotations

A bone development disease that results in defective ossification of bone.

Identifier: DOID:1934
Synonyms: dysostoses
Parent terms: is a bone development disease
Child terms with annotated genes: spondylocostal dysostosis (7); brachydactyly (14); acrofrontofacionasal dysostosis (2); acrofacial dysostosis (4); contractures, pterygia, and spondylocarpotarsal fusion syndrome (3); Cenani-Lenz syndactyly syndrome (1); Laurin-Sandrow syndrome (1); Klippel-Feil syndrome (4); synostosis (120); acrodysostosis (2); Rubinstein-Taybi syndrome (5); focal dermal hypoplasia (1); orofaciodigital syndrome (14)
Evidence codes: IEA electronic annotation

Associated genes (5):
- kif3a (kinesin family member 3A): implicated via orthology, IEA based on Kif3a (Mmu)
- efnb1 (ephrin B1): implicated via orthology, IEA based on EFNB1 (Hsa)
- bmper (BMP binding endothelial regulator): implicated via orthology, IEA based on BMPER (Hsa)
- tbx15 (T-box 15): implicated via orthology, IEA based on TBX15 (Hsa)
- rspo2 (R-spondin 2): implicated via orthology, IEA based on RSPO2 (Hsa)

Further genes annotated to more specific terms (168):
adamtsl4, alx4, axin2, bbs9, bhlha9, blk, bmp2, bmpr1b, c2cd3, cacna1c, cacna1f, cacna1s, ccnq, cdk7, chrng, chsy1, chuk, cilk1, ckap2l, crebbp, cyp26b1, ddx59, dhodh, dhrs3, dmrt2,
ednra, eftud2, ep300, erf, esr-5, evc, evc2, fgf10, fgf16, fgf9, fgfr1, fgfr2, fgfr3, fgr, flna, flnb, foxi3, fras1, frem1, frem2, frem3, frk, fyn, gdf1, gdf3,
gdf5, gdf6, gja1, gli3, grip1, hck, hdac6, helq, hoxa11, hoxd13, ift122, ift140, ift43, ift57, ihh, il11ra, intu, irf6, irf6.2, KIAA0753, lck, lfng, lmbr1, LOC100485637, LOC100493121,
LOC100495065, LOC100495212, LOC100495802, LOC100495968, LOC101730386, LOC101733045, LOC105946701, lrp4, lyn, masp1, megf8, mespa, msx2, myh13, myh15, myh2, myh3, myh4, myh4l, myh7b, myh7l, myh8, myo18b, nbas, nde1,
ndel1, nectin1, nedd4l, neil1, nek1, nell1, nog, ofd1, ormdl1, ormdl2, p4hb, pde3a, pde4d, pigb, polr1a, polr1b, polr1c, polr1d.2, por, porcn, ppp3ca, prkar1a, pthlh, rab23, rab34,
recql4, ripk4, ripply2, ripply2.2, ror2, rps23, rps28, runx2, scnm1, sec24d, sf3b2, sf3b4, shh, ski, slc26a2, smad2, smad3, smad6, smo, specc1l, src, tbc1d32, tbx4, tbx6, tcf12,
tcof1, tctn3, tgfb2, tgfbr1, tgfbr2, tmem107, tmem231, tpm2, tsr2, twist1, twist2, wdpcp, wdr19, wdr35, yes1, zic3, zrsr2, zswim6
